Organism: Mus musculus
Source: Mouse Genome Informatics, Mammalian Phenotype annotations of single-gene genotypes

Genes whose perturbation gives this phenotype (5):
- Sox10 (SRY (sex determining region Y)-box 10): Sox10<tm1Ngan>/Sox10<+> PMID:36343245; Sox10<tm1Ngan>/Sox10<tm1Ngan> PMID:36343245
- Fgf3 (fibroblast growth factor 3): Fgf3<tm1.1Sms>/Fgf3<tm1.1Sms> PMID:17855431
- cosa: cosa/cosa PMID:11769544
- Slc26a4 (solute carrier family 26, member 4): Slc26a4<tm1Egr>/Slc26a4<tm1Egr> PMID:11152663; Slc26a4<tm1Egr>/Slc26a4<tm1Egr> PMID:14690057
- Sox2 (SRY (sex determining region Y)-box 2): Sox2<ysb>/Sox2<ysb> PMID:15846349

Phenotype: dilated cochlea
the luminal space of the cochlea is increased in volume or area, usually with an increase in contained fluid
Identifier: MP:0004493
Synonyms: cochlea dilation; cochlear dilation; dilated cochleas
Parent terms: is a abnormal cochlea size
